Relations of Homo sapiens C5orf15 in MSigDB transcription factor motif sets, through Pathway Commons

C5orf15 has its expression controlled by CREB1; RFX1.